Organism: Caenorhabditis elegans
Source: WormEnrichr library GO Biological Process 2018
Set type: genes annotated to a Gene Ontology biological process

Genes (16):
cima-1, cyy-1, rpm-1, unc-76, unc-69, unc-104, mkk-4, ceh-28, syd-2, pmk-3, cdk-5, ric-7, ced-3, prk-2, dlk-1, ced-9

Gene set: regulation of synapse organization (GO:0050807)
